Organism: Drosophila melanogaster
Source: FlyBase phenotype annotations (phenotypic class, or the anatomical structure affected)
Aspect: phenotypic class
Further genes annotated only to more specific terms: 1134

Genes whose perturbation gives this phenotype (112):
- ab (abrupt): ab<clu-1> PMID:15363392
- Acsl (Acyl-CoA synthetase long-chain): Acsl<KO> (recessive) PMID:21307243
- alphaSnap (alpha Soluble NSF attachment protein): αSnap<G8> (recessive) PMID:15102912
- ato (atonal): ato<w> PMID:26824657
- ATP6AP2 (ATPase H+ transporting accessory protein 2): ATP6AP2<5-HA-1890> PMID:20579883; ATP6AP2<EY03616> PMID:20579883
- aurB (aurora B): aurB<L27> (recessive) PMID:30298781
- bon (bonus): bon<S043420> (male limited, recessive) PMID:15545640; bon<S024108> (male, recessive) PMID:15545640
- Btk (Bruton tyrosine kinase): Btk<k05610> PMID:16469972
- CG32069 (uncharacterized protein): Insep<N> PMID:40991444
- Coq2 (Coenzyme Q biosynthesis protein 2): Coq2<152-2> (recessive) PMID:21703546
- Cyt-c-p (Cytochrome c proximal): Cyt-c-p<k13905> PMID:16362035
- DCP2 (Decapping protein 2): DCP2<del21> PMID:32007453
- Eaat1 (Excitatory amino acid transporter 1): Eaat1<SM2> PMID:31318331
- EC497: EC497<EC497> PMID:16507586
- eIF3e (eukaryotic translation initiation factor 3 subunit e): eIF3e<173-1> (recessive) PMID:18493598; eIF3e<10547> (recessive) PMID:18493598
- eIF3m (eukaryotic translation initiation factor 3 subunit m): eIF3m<E> PMID:23913920
- eIF4E1 (eukaryotic translation initiation factor 4E1): eIF4E1<67Af> PMID:15649359
- EMC3 (ER membrane protein complex subunit 3): EMC3<Δ4> PMID:25715730
- en (engrailed): en<Δ5.9> PMID:25172431
- Fer1HCH (Ferritin 1 heavy chain homologue): Fer1HCH<00451> PMID:20628369
- Fer2LCH (Ferritin 2 light chain homologue): Fer2LCH<neo60> PMID:20628369; Fer2LCH<00035> PMID:20628369
- fwe (flower): fwe<DB56> PMID:19737521; fwe<EY08496> PMID:28011160; fwe<HP35545> PMID:28011160
- fzr (fizzy-related): fzr<CR00643-TG4.2> (male) PMID:34788397
- Galphaq (G protein alpha subunit q): Gαq<221c> PMID:16899722; Gαq<f04219> PMID:16899722
- garz (gartenzwerg): garz<EMS667> PMID:22302994; garz<Δ137> PMID:22302994; garz<EP2028> PMID:22302994
- GATAe (GATAe): GATAe<1> (recessive) PMID:26719127
- Gfat1 (Glutamine:fructose-6-phosphate aminotransferase 1): Gfat1<B2> PMID:32615907
- Gfat2 (Glutamine:fructose-6-phosphate aminotransferase 2): Gfat2<E1> PMID:32615907
- HipHop (HP1-HOAP-interacting protein): HipHop<unspecified> (recessive) PMID:21383184
- hoka (hoka): hoka<x113> PMID:33589496; hoka<x211> PMID:33589496; hoka<x127> PMID:33589496
- Hph (HIF prolyl hydroxylase): Hph<1> PMID:16179946; Hph<64> PMID:16179946; Hph<02255> PMID:16179946; 1 more
- hpo (hippo): hpo<KC202> PMID:14502294; hpo<KS240> PMID:14502294; hpo<KC221> PMID:14502294
- hyx (hyrax): hyx<EY06898> PMID:16630820
- IKKepsilon (I-kappaB kinase epsilon): IKKε<3> (recessive) PMID:16540511; IKKε<5> (recessive) PMID:16540511; IKKε<2> (recessive) PMID:16540511; 3 more
- Ire1 (Inositol-requiring enzyme-1): Ire1<H890A> PMID:34265355
- jbug (jitterbug): jbug<20> PMID:34173831
- ken (ken and barbie): ken<141> (recessive) PMID:16879616
- kibra (kibra): kibra<1> (recessive) PMID:20159600; kibra<3> (recessive) PMID:20159600; kibra<2> (recessive) PMID:20159600; 1 more
- kri (krishah): kri<F1> PMID:26271729; kri<F9> PMID:26271729
- l(3)72Fa (lethal (3) 72Fa): l(3)72Fa<1A3> (recessive); l(3)72Fa<4A2> (recessive)
- l(3)ED220-2: l(3)ED220-2<3A2> (recessive); l(3)ED220-2<6B2> (recessive)
- LamC (Lamin C): LamC<EX296> (recessive) PMID:20505245; LamC<EX187> (recessive) PMID:20505245
- lola (longitudinals lacking): lola<KO.F> PMID:29212035; lola<KO.L> PMID:29212035; lola<KO.K> PMID:29212035; 3 more
- lolal (lola like): lolal<k07907> (recessive) PMID:12556479; lolal<k11212> (recessive) PMID:12556479; lolal<k02512> (recessive) PMID:12556479
- Lpin (Lipin): Lpin<D812E> PMID:32989002
- lute (lute): lute<KG02251> (recessive) PMID:18855900
- Madm (MLF1-adaptor molecule): Madm<EP3137> PMID:36450258
- Manf (Mesencephalic astrocyte-derived neurotrophic factor): Manf<Δ96> (recessive) PMID:27365452; Manf<Δ112> (recessive) PMID:27365452
- mesh (mesh): mesh<f04955> PMID:22854041
- mid (midline): mid<B23> PMID:24927896
- mol (moladietz): mol<e02670> PMID:20567495
- mRpL55 (mitochondrial ribosomal protein L55): mRpL55<tmb13> PMID:15894314
- Mrtf (Myocardin-related transcription factor): Mrtf<ko> (recessive) PMID:15314239
- mtg (mind the gap): mtg<S084910b> (recessive) PMID:17901219
- ND-ACP (NADH dehydrogenase (ubiquinone) acyl carrier protein): ND-ACP<920> (recessive) PMID:17855510
- Nmnat (Nicotinamide mononucleotide adenylyltransferase): Nmnat<Δ4790-1> PMID:17132048; Nmnat<2> PMID:17132048; Nmnat<1> PMID:17132048; 1 more
- Non3 (Novel nucleolar protein 3): Non3<Δ600>
- Npc1a (Niemann-Pick type C-1a): Npc1a<1> PMID:18579730; Npc1a<1> (recessive) PMID:16221727; Npc1a<RNAi.cHa> PMID:16221727; 1 more
- Ns2 (Nucleostemin 2): Ns2<108> (recessive) PMID:20944412; Ns2<51> (recessive) PMID:20944412
- obst-E (obstructor-E): obst-E<KO> (recessive) PMID:28076349
- Opa1 (Optic atrophy 1): Opa1<s3475> PMID:16713954; Opa1<EY09863> PMID:16713954
- Ostgamma (Oligosaccharide transferase gamma subunit): Ostγ<Δ1B> (recessive) PMID:29959918; Ostγ<Δ239> (recessive) PMID:29959918; Ostγ<Δ204> (recessive) PMID:29959918
- Pak3 (Pak3): Pak3<Df> (recessive) PMID:21705760
- Pcyt1 (Phosphocholine cytidylyltransferase 1): Pcyt1<179> PMID:14536058; Pcyt1<299> PMID:14536058
- PheRS-m (Phenylalanyl-tRNA synthetase, mitochondrial): PheRS-m<C19X> PMID:36205831
- Pits (Protein interacting with Ttk69 and Sin3A): Pits<MI02926-TG4.1> (male) PMID:30057031
- Polr2D (RNA polymerase II subunit D): Polr2D<d189> PMID:16135810
- Polr2M (RNA polymerase II subunit M): Polr2M<05820> PMID:30190596
- Ppcs (Phosphopantothenoylcysteine synthetase): Ppcs<33> (recessive) PMID:18407920
- Prosalpha6 (Proteasome alpha6 subunit): Prosα6<LA1> (recessive) PMID:16079224; Prosα6<27A> (recessive) PMID:16079224
- Prp38 (pre-mRNA processing factor 38): Prp38<E1> (recessive) PMID:18765666
- Rab11 (Rab11): Rab11<EP3017> (recessive) PMID:16172984
- rdx (roadkill): rdx<4> PMID:16651542; rdx<5> PMID:16651542; rdx<1> PMID:16651542
- rhea (rhea): rhea<ABS2> PMID:38662776
- RpL15 (Ribosomal protein L15): RpL15<72> (recessive) PMID:15687284; RpL15<3> (recessive) PMID:15687284
- Sce (Sex combs extra): Sce<I48A.gen> (maternal effect) PMID:26178786
- scny (scrawny): scny<Df> (recessive) PMID:19217892
- Sec23 (Secretory 23): Sec23<CK> PMID:20520821; Sec23<9G> PMID:20520821
- Sec24CD (Secretory 24CD): Sec24CD<IP> PMID:20520821; Sec24CD<1> PMID:20520821
- Sec8 (Secretory 8): Sec8<Δ1> (recessive) PMID:16351720
- Sf3b5 (Splicing factor 3b subunit 5): Sf3b5<EY12579> (recessive) PMID:27185460
- sgg (shaggy): sgg<isoB> PMID:32760087
- so (sine oculis): so<D> (recessive) PMID:16125693
- Spp (Signal peptide peptidase): Spp<6> (recessive) PMID:15716490
- spt4 (spt4): spt4<Δ> PMID:39445331
- Spt5 (Spt5): Spt5<Δ> PMID:39445331
- spz3 (spatzle 3): spz3<EY06670> PMID:29138279
- sqh (spaghetti squash): sqh<AX3> (recessive) PMID:14657248
- Src42A (Src oncogene at 42A): Src42A<k10108> PMID:20808771; Src42A<E1> PMID:16469972
- Sumo (Small ubiquitin like modifier): Sumo<04493> (germline clone) PMID:19529778
- Syx7 (Syntaxin 7): Syx7<1> (recessive) PMID:16258546
- Taf3 (TBP-associated factor 3): Taf3<3> PMID:18367556; Taf3<4> PMID:18367556
- Taf4 (TBP-associated factor 4): Taf4<1A4> (recessive)
- Tbp (TATA binding protein): Tbp<f00190> (recessive) PMID:21653638
- Tctp (Translationally controlled tumor protein): Tctp<h59> (recessive) PMID:17301792
- Tif-IA (Tif-IA): Tif-IA<KG06857> PMID:18086911
- Tm2 (Tropomyosin 2): Tm2<Δ8-261> (recessive) PMID:35579956
- Trf2 (TATA box binding protein-related factor 2): Trf2<G0071> PMID:17948312
- Tsp2A (Tetraspanin 2A): Tsp2A<1-2> PMID:26848177; Tsp2A<3-3> PMID:26848177; Tsp2A<2-9> PMID:26848177
- tsr (twinstar): tsr<Δ96> PMID:16571634
- ttm50 (tiny tim 50): ttm50<IE1> PMID:17435247
- Uba5 (Ubiquitin-like activating enzyme 5): Uba5<CR00497-TG4.2> (male) PMID:38079206; Uba5<CR00497-TG4.2> (female) PMID:38079206
- Ubr3 (Ubr3 ubiquitin ligase): Ubr3<A> PMID:27195754; Ubr3<B> PMID:27195754
- uri (unconventional prefoldin RPB5 interactor): uri<110b> (recessive) PMID:18412953
- ush (u-shaped): ush<VE27> PMID:18773887
- VAChT (Vesicular acetylcholine transporter): VAChT<ΔQ> PMID:30847389
- Vha55 (Vacuolar H[+]-ATPase 55kD subunit): Vha55<14> PMID:15855386; Vha55<S120813b> PMID:15855386
- Vha68-2 (Vacuolar H[+] ATPase 68 kDa subunit 2): Vha68-2<P67> PMID:15855386; Vha68-2<S6> PMID:15855386
- VhaSFD (Vacuolar H[+]-ATPase SFD subunit): VhaSFD<EP2215> PMID:15855386
- Vhl (von Hippel-Lindau): Vhl<1> (recessive) PMID:20388653; Vhl<1> PMID:25310726
- Xbp1 (X box binding protein-1): Xbp1<Exc1> (recessive, chemical conditional) PMID:25136861; Xbp1<k13803> (recessive) PMID:17206451
- ZnT63C (Zinc transporter 63C): ZnT63C<1> PMID:33012507

Phenotype: lethal - all die before end of first instar larval stage
A phenotype of a population that is the death of all animals in that population at some stage or stages before the end of the first instar larval stage.
Identifier: FBcv:0002001
Parent terms: is a lethal - all die before end of second instar larval stage
Child terms with annotated genes: lethal - all die during first instar larval stage (21); lethal - all die during embryonic stage (1150)
